Organism: Rattus norvegicus
Source: MSigDB C2, Enrichment Map gene sets
Note: members projected from human orthologs

Genes (20):
Ccnb1, Wee1, Prkdc, Brca1, Atm, Myt1, Chek2, Rps6ka1, Cdc25b, Ywhah, Cdc25a, Cdkn1a, Plk1, Atr, Gadd45a, Cdc25c, Cdk1, Chek1, Tp53, Mdm2

Pathway: BIOCARTA_G2_PATHWAY
